GAD Gene-Disease Associations
Organism: Homo sapiens
Source: Harmonizome
Gene-disease associations curated from genetic association studies

infertility, female; infertility, male: CFTR
  disease cluster belonging to disease group reproduction (Genetic Association Database)
astrocytoma; glioblastoma; nervous system neoplasms: IDH1
  disease cluster belonging to disease group cancer (Genetic Association Database)
asthma; pneumonia: ADRB2, CCR3, CYSLTR1, MS4A2
  disease cluster belonging to disease group unknown (Genetic Association Database)
alcoholism.: HTR1B
chronic renal failure; hyperparathyroidism, secondary; kidney failure, chronic: ACE, VDR
  disease cluster belonging to disease group unknown (Genetic Association Database)
cholesterol, hdl; triglycerides; coronary artery disease; cerebral infarction: LPL
  disease cluster belonging to disease group cardiovascular (Genetic Association Database)
asthma; constriction, pathologic;: TGFB1
  disease cluster belonging to disease group immune (Genetic Association Database)
fractures, bone;: ALPL, FABP3, FGFR1, MMP2, TIMP2
  Breaks in bones. (Experimental Factor Ontology, EFO_0003931)
radial artery hypertrophy: GNB3
  disease cluster belonging to disease group cardiovascular (Genetic Association Database)
pregnancy-induced chylomicronemia: APOE
  disease cluster belonging to disease group other (Genetic Association Database)
cholesterol, hdl; lipoprotein, ldl: PON1
  disease cluster belonging to disease group metabolic (Genetic Association Database)
diabetes, type 2; glucose tolerance; metabolic syndrome: HNF1A
  disease cluster belonging to disease group metabolic (Genetic Association Database)
high plasma factor viii: c levels: F8
  disease cluster belonging to disease group other (Genetic Association Database)
asthma, exercise-induced; bronchial hyperreactivity: CYSLTR1
  disease cluster belonging to disease group immune (Genetic Association Database)
oesophageal adenocarcinoma.: TP53
  disease cluster belonging to disease group cancer (Genetic Association Database)
body mass; glucocorticoids: NR3C1
  disease cluster belonging to disease group metabolic (Genetic Association Database)
papillary thyroid cancer: BRAF, GSTM1, GSTT1, KRAS, NRAS, RET
  disease cluster belonging to disease group cancer (Genetic Association Database)
cholesterol, hdl; cholesterol, ldl; cholesterol, total; apoa1; apoe; apob-100: APOE
  disease cluster belonging to disease group metabolic (Genetic Association Database)
cholesterol, hdl; obesity: ADRB3
  disease cluster belonging to disease group metabolic (Genetic Association Database)
resistance to liver graft rejection to steroid therapy: IL1RN
  disease cluster belonging to disease group other (Genetic Association Database)
adenocarcinoma; esophageal neoplasms; gastroesophageal reflux: EGF
  disease cluster belonging to disease group cancer (Genetic Association Database)
hepatitis c virus infection: HP, TP53
  disease cluster belonging to disease group infection (Genetic Association Database)
akathisia, drug-induced; dystonia: DRD2
  disease cluster belonging to disease group unknown (Genetic Association Database)
familial male-limited precocious puberty.: LHCGR
  Familial male limited precocious puberty (FMPP) is a gonadotropin-independent familial form of male-limited precocious puberty, generally presenting between 2-5 years of age as accelerated growth, early development of secondary sexual characteristics and reduced adult height. (Orphanet Rare Disease Ontology, Orphanet_3000)
acne vulgaris; hirsutism; hyperandrogenism; polycystic ovary syndrome: AR
  disease cluster belonging to disease group immune (Genetic Association Database)
calcinosis; cardiomyopathies; coronary stenosis: KL
  disease cluster belonging to disease group unknown (Genetic Association Database)
thromboembolism; thrombosis; venous thrombosis: F5, FGA, FGG
  disease cluster belonging to disease group cardiovascular (Genetic Association Database)
adenoma; colonic neoplasms; rectal neoplasms: AMACR
  disease cluster belonging to disease group cancer (Genetic Association Database)
age at first coronary bypass operation: GP1BA
  disease cluster belonging to disease group cardiovascular (Genetic Association Database)
kidney cancer; bladder cancer: TGFBR1
  disease cluster belonging to disease group cancer (Genetic Association Database)
